Organism: Sus scrofa
Source: Gene Ontology annotations
Aspect: biological process
Evidence codes: IBA biological aspect of ancestor; IEA electronic annotation

Genes annotated directly (4):
- CARHSP1 (calcium regulated heat stable protein 1): involved in, IBA; IEA
- PUM1 (pumilio RNA binding family member 1): involved in, IBA; IEA
- PUM2 (pumilio RNA binding family member 2): involved in, IBA; IEA
- ZC3H14 (zinc finger CCCH-type containing 14): involved in, IEA; IBA

Genes annotated directly: involved in, IEA (16):
ALKBH5, APEX1, DCP2, ELAVL1, HNRNPD, METTL16, PIAS4, RC3H1, SAMD4A, SAMD4B, SENP1, YTHDF2, YTHDF3, ZFP36, ZFP36L1, ZFP36L2

Genes annotated directly: involved in, IBA (4):
CSDC2 FMR1 FXR1 FXR2

Further genes annotated to more specific terms (96):
ADARB2, AGO2, ANGEL2, ARID5A, AXIN2, BOLL, CNOT1, CNOT3, CNOT6, CNOT9, CPEB3, CSDE1, DCP1A, DCP1B, DCPS, DHX9, DIS3L2, DND1, E2F1, EIF4ENIF1, ELAVL4, FAM76B, FASTK, FASTKD1, FASTKD2,
FASTKD3, FASTKD4, FASTKD5, FBLL1, FTO, GDNF, GIGYF2, GTSF1, HELZ, IGF2BP1, IGF2BP2, IGF2BP3, IKBKE, KHNYN, KLHL17, LARP1, LARP1B, LOC102165761, LSM1, MAPKAPK2, MEIOC, METTL14, MYD88, NANOS1, NANOS2,
NOCT, NPM1, NRDE2, NYNRIN, PABPC1, PABPN1L, PAIP1, PAN2, PAN3, PARN, PATL1, PDE12, PIWIL1, PIWIL2, PNLDC1, PNPT1, PRRC2A, QKI, RBM24, RBM47, RC3H2, RIDA, SPG11, TARDBP, TENT4A,
TENT4B, TENT5A, TENT5B, TENT5C, TENT5D, THRAP3, TIRAP, TNRC6B, TNRC6C, TRAF2, TRAF5, TRIM71, TUT1, TUT4, UPF1, VIP, YBX1, YTHDF1, ZC3H12B, ZC3H12C, ZC3H12D

GO term: regulation of mRNA stability
Any process that modulates the propensity of mRNA molecules to degradation. Includes processes that both stabilize and destabilize mRNAs.
Identifier: GO:0043488
Parent terms: is a regulation of RNA stability; is a regulation of mRNA catabolic process
Child terms with annotated genes: regulation of mRNA stability involved in response to stress (1); regulation of mitochondrial mRNA stability (7); mRNA stabilization (45); mRNA destabilization (56); regulation of nuclear-transcribed mRNA catabolic process, deadenylation-dependent decay (19); regulation of mRNA stability involved in cellular response to UV (1); regulation of 3'-UTR-mediated mRNA stabilization (6)
